Organism: Mus musculus
Source: miEAA, GO Annotations indirect mature

microRNAs (105):
- mmu-miR-486a-5p
- mmu-miR-130b-3p
- mmu-miR-706
- mmu-miR-1896
- mmu-miR-146a-5p
- mmu-miR-3082-5p
- mmu-miR-5135
- mmu-miR-449a-5p
- mmu-miR-709
- mmu-miR-195a-5p
- mmu-miR-743a-3p
- mmu-miR-500-3p
- mmu-miR-329-3p
- mmu-miR-1192
- mmu-miR-17-5p
- mmu-miR-3100-5p
- mmu-miR-10a-5p
- mmu-miR-344-3p
- mmu-miR-301b-3p
- mmu-miR-149-5p
- mmu-miR-23a-3p
- mmu-miR-421-3p
- mmu-miR-16-5p
- mmu-miR-878-5p
- mmu-miR-140-5p
- mmu-miR-497a-5p
- mmu-miR-741-3p
- mmu-miR-466q
- mmu-miR-29b-2-5p
- mmu-miR-486b-5p
- mmu-miR-21a-5p
- mmu-miR-1941-5p
- mmu-miR-466i-5p
- mmu-miR-471-3p
- mmu-miR-1187
- mmu-miR-298-5p
- mmu-miR-5125
- mmu-miR-3075-5p
- mmu-miR-136-5p
- mmu-miR-124-3p
- mmu-miR-34a-5p
- mmu-miR-24-3p
- mmu-miR-3071-5p
- mmu-miR-503-5p
- mmu-miR-3105-3p
- mmu-miR-466e-5p
- mmu-miR-323-3p
- mmu-miR-654-3p
- mmu-miR-3065-5p
- mmu-miR-135a-2-3p
- mmu-miR-466k
- mmu-miR-216b-5p
- mmu-miR-344c-3p
- mmu-miR-876-5p
- mmu-miR-665-3p
- mmu-miR-501-3p
- mmu-miR-3108-5p
- mmu-miR-210-3p
- mmu-miR-466i-3p
- mmu-miR-758-3p
- mmu-miR-466l-5p
- mmu-miR-340-5p
- mmu-miR-125a-5p
- mmu-miR-429-3p
- mmu-miR-466a-5p
- mmu-miR-181b-5p
- mmu-miR-338-5p
- mmu-miR-375-3p
- mmu-miR-155-5p
- mmu-miR-7b-5p
- mmu-miR-10b-5p
- mmu-miR-139-5p
- mmu-miR-320-3p
- mmu-miR-331-3p
- mmu-miR-3098-3p
- mmu-miR-450b-3p
- mmu-miR-466p-5p
- mmu-miR-362-3p
- mmu-miR-30e-5p
- mmu-miR-181a-5p
- mmu-miR-1904
- mmu-miR-488-3p
- mmu-miR-328-3p
- mmu-miR-204-5p
- mmu-miR-1195
- mmu-miR-466h-3p
- mmu-miR-3079-5p
- mmu-miR-743b-3p
- mmu-miR-29b-3p
- mmu-miR-134-5p
- mmu-miR-15a-5p
- mmu-miR-1264-3p
- mmu-miR-339-5p
- mmu-miR-1188-5p
- mmu-miR-3089-5p
- mmu-miR-9-5p
- mmu-miR-324-3p
- mmu-miR-1199-5p
- mmu-miR-495-3p
- mmu-miR-541-5p
- mmu-miR-1931
- mmu-miR-23b-3p
- mmu-miR-466d-5p
- mmu-miR-106b-5p
- mmu-miR-27a-3p

microRNA set: T cell homeostasis (GO:0043029)
